Transcription factor: ZNF184 (zinc finger protein 184)
Species: Homo sapiens
Database: ChEA3, GTEx co-expression library
Content: the 300 genes whose expression follows the factor's most closely across GTEx samples

Co-expressed genes (300):
R3HDM1, TIAM2, LY86-AS1, KCNS1, LINC00507, KCNV1, LINC02263, ENC1, TESPA1, GRM2, METTL6, C10orf88, LINC01007, PAK1, SLC4A1AP, CREG2, TAFA1, MCHR2, OR14I1, SOHLH1, TBR1, PPME1, SPATS2, SLC30A3, PHF24,
CBLN2, FAM81A, TAFA2, DLGAP2, SMIM43, TOLLIP, C11orf87, FAM216A, KATNB1, CCK, AMN1, SRPK2, BTBD10, HPRT1, ATRNL1, LINC01168, LRFN2, CAMK2A, HECW1, ARL6, SLBP, ZBED8L, FBXW7, HTR3B, CABP1,
DLGAP1-AS4, DOC2A, OXR1, KIAA1549L, AP4S1, RNF6, RGS4, ZBTB35, FREM3, FAM163B, UTP18, CSMD1, HYLS1, MPPED1, ATXN7L3, GABBR2, ANKRD24, TMEM132D, C3orf38, WDR47, CEP72, MAP2K4, DLGAP1, HTR1A, CALM3,
SLF1, NELL2, CHN1, NLK, CHCHD6, GGNBP1, ZNF675, LINC01721, KHDRBS3, COL26A1, FBXO33, KIF2A, OLFM1, RNF157, TRIM37, KLHL12, PSPC1, LRIF1, VSTM2A-OT1, LINC00898, RHEBL1, C2orf69, RIMS3, SBNO1, SSX2IP,
NKRF, CDC40, LINC01361, OBI1, CCDC34, FBXL19, LMO4, CEP76, ZKSCAN5, TAF5, LINC01476, LINGO1, KCNC2, FAM161B, C1QL3, WASF1, RTP1, NELL1, LINC01164, DDHD1, MED19, SCN3B, VSNL1, BAP1, TDP1,
C9orf40, ORC5, ELAVL4, SLC17A7, HTR2A, KLHDC3, VPS33A, GRIN2A, AGBL4, UBE2N, LINC00662, ABCC12, PI4KA, CACNG3, AUNIP, ERICH3, RAE1, LZTFL1, ZNF569, INTS7, NEUROD6, ZNF570, KCNS2, CALHM1, AGGF1,
RPGRIP1L, SRSF12, TBPL1, CDK5R1, CCDC138, OLA1, RAD51C, SULT4A1, GSK3B, SYN3, MIR3976HG, SYT16, BTBD8, KCTD16, CUL2, UBR7, SUV39H2, STMN1, CHD5, DPP10-AS1, VCF1, SLU7, FAM220A, SLC4A10, FBXO45,
STX1A, MSH2, RABIF, PTPRD-DT, FRMPD4, MGAT5B, ZNF213, SYT1, CSNK1G1, SHANK2-AS1, PAFAH1B1, HDIP1, SYN1, RAD51D, CDH9, ZBTB11, CKAP5, RNF8, NCALD, STRBP, FBXO34, ANKRD19P, HAPLN4, POLR2D, ARL9,
DYNLT2B, LRRC37B, GLMN, GSK3A, DDX25, DDX10, SYNJ1, EIF4E1B, KCNAB2, RBBP5, TERF2, MIR124-2HG, RETREG2, LRRTM4, MYPOP, LRRC73, EIF4E, DBF4, STK32C, SPTBN2, OLFM3, ZRANB3, BRAP, VRK1, CAMKK1,
MAP1S, CCDC126, VPS50, KIF5A, CCDC77, SLC6A17, PCMT1, CPEB3, LSM14B, RANGAP1, EIF4G3, MOCS3, FAM234B, ZFHX2, ZNF829, AMZ2, FIP1L1, GDPD1, TAF4B, ESCO1, PTER, NOL4, PMS2, PDXP, GEMIN2,
PRKAR1B, PCDH8, TLK2, ZNF420, RAB3A, PPP4R4, FANCM, AP3M2, KIF15, FBXO43, ATP6V1B2, NRGN, C1orf216, BASP1, DHX57, NEK2, AK5, RAB6B, ZWILCH, YWHAH, SYP-AS1, MKRN2, PTPRT, G2E3, HARBI1,
GINS1, FAM120A2P, UBE2Q1, ZC3H15, SPAG5, SGTB, LINC01234, SCAI, WDR53, EMX1, ABHD8, GDF9, KCNQ5, PNMA3, EPHA4, SV2B, ZNF574, SENP2, NSF, SYN2, EPHX4, AK6, KIAA0586, FBXL18, TEX29
